Organism: Homo sapiens
Source: Harmonizome
curated annotations of genes with biological processes

## synaptic vesicle recycling via endosome
Genes: AP3D1, ITSN1, ITSN2

## 1-phosphatidyl-1D-myo-inositol 3,5-bisphosphate metabolic process
Genes: PIKFYVE

## response to nitrogen dioxide
Any process that results in a change in state or activity of a cell or an organism (in terms of movement, secretion, enzyme production, gene expression, etc.) as a result of a nitrogen dioxide (NO2) stimulus. (Gene Ontology, GO_0035713)
Genes: TNFSF4

## dADP catabolic process
The chemical reactions and pathways resulting in the breakdown of dADP, deoxyadenosine diphosphate (2'-deoxyadenosine 5'-diphosphate). (Gene Ontology, GO_0046057)
Genes: NUDT18

## mesenchymal cell apoptotic process
Any apoptotic process in a mesenchymal cell. A mesenchymal cell is a loosely associated cell that is part of the connective tissue in an organism. Mesenchymal cells give rise to more mature connective tissue cell types. (Gene Ontology, GO_0097152)
Genes: TBX1

## stem cell fate specification
The process in which a cell becomes capable of differentiating autonomously into a stem cell in an environment that is neutral with respect to the developmental pathway. Upon specification, the cell fate can be reversed. (Gene Ontology, GO_0048866)
Genes: GSC, SOX9

## response to amine
Any process that results in a change in state or activity of a cell or an organism (in terms of movement, secretion, enzyme production, gene expression, etc.) as a result of an amine stimulus. An amine is a compound formally derived from ammonia by replacing one, two or three hydrogen atoms by hydrocarbyl groups. (Gene Ontology, GO_0014075)
Genes: DRD2, DRD4, GLDC

## mitochondrial asparaginyl-tRNA aminoacylation
The process of coupling asparagine to asparaginyl-tRNA in a mitochondrion, catalyzed by asparaginyl-tRNA synthetase. In tRNA aminoacylation, the amino acid is first activated by linkage to AMP and then transferred to either the 2'- or the 3'-hydroxyl group of the 3'-adenosine residue of the tRNA. (Gene Ontology, GO_0070145)
Genes: DARS2

## negative regulation of sister chromatid cohesion
Any process that stops, prevents, or reduces the frequency, rate or extent of sister chromatid cohesion. (Gene Ontology, GO_0045875)
Genes: ESPL1, WAPL

## negative regulation of lipoprotein oxidation
Any process that stops, prevents, or reduces the frequency, rate or extent of lipoprotein oxidation. (Gene Ontology, GO_0034443)
Genes: APOD

## trachea development
The process whose specific outcome is the progression of a trachea over time, from its formation to the mature structure. The trachea is the portion of the airway that attaches to the bronchi as it branches. (Gene Ontology, GO_0060438)
Genes: BMP4, FOXF1

## heterochromatin boundary formation
Genes: TRIP12, UBR5

## membrane disassembly
The controlled breakdown of any cell membrane in the context of a normal process such as autophagy. (Gene Ontology, GO_0030397)
Genes: AKAP8L, DCTN1, PLAAT3, PLK1, SERPINA2

## regulation of synaptic transmission, dopaminergic
Any process that modulates the frequency, rate or extent of dopaminergic synaptic transmission, the process of communication from a neuron to another neuron across a synapse using the neurotransmitter dopamine. (Gene Ontology, GO_0032225)
Genes: CHRNB2, CNTNAP4, FLOT1, PMCH

## positive regulation of exit from mitosis
Any process that activates or increases the rate of progression from anaphase/telophase (high mitotic CDK activity) to G1 (low mitotic CDK activity). (Gene Ontology, GO_0031536)
Genes: BIRC5, CDCA5, PHB2, UBE2C

## pulmonary vein morphogenesis
The process in which the anatomical structure of the pulmonary venous blood vessels are generated and organized. Pulmonary veins are blood vessels that transport blood from the lungs to the heart. (Gene Ontology, GO_0060577)
Genes: TBX20

## memory T cell proliferation
The expansion of a memory T cell population by cell division. (Gene Ontology, GO_0061485)
Genes: DOCK8

## neuroblast delamination
Genes: AKNA

## regulation of glutamate receptor clustering
Genes: SHISA6, SHISA7

## embryonic brain development
Genes: CDC40, MFSD2A, PPIL1, RNF112, RPL15, TBC1D23

## DNA integration
The process in which a segment of DNA is incorporated into another, usually larger, DNA molecule such as a chromosome. (Gene Ontology, GO_0015074)
Genes: SETMAR, SMARCB1, THAP9

## semicircular canal formation
The developmental process pertaining to the initial formation of the semicircular canal from the otic vesicle. This process begins with the regionalization of the vesicle that specifies the area where the vesicles will form and continues through the process of fusion which forms the initial tubes. (Gene Ontology, GO_0060876)
Genes: HOXA1

## wybutosine metabolic process
The chemical reactions and pathways involving wybutosine, 3H-imidazo[1,2-alpha]purine-7-butanoic acid, 4,9-dihydro- alpha-[(methoxycarbonyl)amino]- 4,6-dimethyl-9-oxo- 3-beta-D-ribofuranosyl methyl ester, a modified nucleoside found in some tRNA molecules. (Gene Ontology, GO_0031590)
Genes: LCMT2, TYW2, TYW1, TYW1B, TYW3, TYW5

## erythrocyte maturation
A developmental process, independent of morphogenetic (shape) change, that is required for an erythrocyte to attain its fully functional state. (Gene Ontology, GO_0043249)
Genes: HEATR3, NEMP1, UBL4A, ZBTB7A

## epigenetic programing of male pronucleus
Genes: METTL23, STPG4, TET3

## response to vitamin K
Any process that results in a change in state or activity of a cell or an organism (in terms of movement, secretion, enzyme production, gene expression, etc.) as a result of a vitamin K stimulus. (Gene Ontology, GO_0032571)
Genes: GAS6, POSTN

## positive regulation of heterochromatin formation
Genes: CDK2, TPR

## hydroxylysine metabolic process
The chemical reactions and pathways involving hydroxylysine (5-hydroxy-2,6-diaminohexanoic acid), a chiral alpha-amino acid. Hydroxylysine is found in collagen and commonly has galactose and then glucose added sequentially by glycosyltransferases. (Gene Ontology, GO_0046946)
Genes: PLOD2

## taurine biosynthetic process
The chemical reactions and pathways resulting in the formation of taurine (2-aminoethanesulfonic acid), a sulphur-containing amino acid derivative important in the metabolism of fats. (Gene Ontology, GO_0042412)
Genes: CDO1, CSAD, FMO1, FMO3

## regulation of cholesterol import
Any process that modulates the rate, frequency or extent of cholesterol import. Cholesterol import is the directed movement of cholesterol into a cell or organelle. (Gene Ontology, GO_0060620)
Genes: ADIPOQ, APOA2, APOC3, LAMTOR1


Collection: GO Biological Process Annotations 2025
